gamma-aminobutyric acid transport
Candida albicans SC5314, Gene Ontology annotations

The directed movement of gamma-aminobutyric acid (GABA, 4-aminobutyrate), an amino acid which acts as a neurotransmitter in some organisms, into, out of or within a cell, or between cells, by means of some agent such as a transporter or pore.

Identifier: GO:0015812
Synonyms: 4-aminobutanoate transport; 4-aminobutyrate transport; GABA transport
Parent terms: is a amino acid transport; is a carboxylic acid transport; is a nitrogen compound transport
Aspect: biological process
Evidence codes: IBA biological aspect of ancestor; IGI genetic interaction

Genes annotated directly (1):
- GPT1 (Gpt1p): acts upstream of or within, IGI with SGD:S000002369, SGD:S000005875, SGD:S000001747 PMID:11284011 | involved in, IBA

Genes annotated directly: involved in, IBA (8):
BIO5, CAALFM_C200550WA, CAALFM_C202790CA, HNM1, HNM4, TPO5, UGA4, UGA6
